Organism: Drosophila melanogaster
Source: Alliance of Genome Resources curated wild-type expression
Further genes annotated only to more specific terms: 515

Genes expressed here (3):
- Klp64D (Kinesin-like protein at 64D): (embryonic stage 13, RNA in situ) PMID:12381871; (embryonic stage 17, RNA in situ) PMID:12381871
- sNPF (short neuropeptide F precursor): (embryonic stage 16, immunohistochemistry) PMID:15385546
- Kap3 (Kinesin associated protein 3): (embryonic stage 17, RNA in situ) PMID:12381871; (embryonic stage 13, RNA in situ) PMID:12381871

Structure: sensillum
A sense organ embedded in the integument and consisting of one or a cluster of sensory neurons and associated sensory structures, support cells and glial cells forming a single organized unit with a largely bona fide boundary.
Identifier: FBbt:00007152
Parent terms: is a sense organ; is a cell cluster organ
Child terms with annotated genes: head sensillum (416); external sensillum (423); internal sensillum (138); adult sensillum (400); larval sensillum (125)
